Hermansky-Pudlak syndrome 8
Xenopus tropicalis, Alliance of Genome Resources disease annotations

A Hermansky-Pudlak syndrome that has material basis in homozygous mutation in the BLOC1S3 gene on chromosome 19q13.

Identifier: DOID:0060546
Synonyms: BLOC1S3-related condition; HPS8
Parent terms: is a Hermansky-Pudlak syndrome
Evidence codes: IEA electronic annotation

Associated genes (1):
- bloc1s3 (biogenesis of lysosomal organelles complex-1, subunit 3): implicated via orthology, IEA based on BLOC1S3 (Hsa), Bloc1s3 (Mmu)
